# PIK3R3

Organism: Homo sapiens
Source: Enrichr library BioPlex 2017
Set type: proteins that physically interact with the named protein or belong to its complex
Resource: http://bioplex.hms.harvard.edu/

Genes (14):
- EHD2 (EH domain containing 2)
- IRS2 (insulin receptor substrate 2)
- NISCH (nischarin)
- NLGN3 (neuroligin 3)
- PIK3R1 (phosphoinositide-3-kinase regulatory subunit 1)
- PIK3CA (phosphatidylinositol-4,5-bisphosphate 3-kinase catalytic subunit alpha)
- ALDH3B1 (aldehyde dehydrogenase 3 family member B1)
- PIK3R2 (phosphoinositide-3-kinase regulatory subunit 2)
- PIK3CD (phosphatidylinositol-4,5-bisphosphate 3-kinase catalytic subunit delta)
- FLRT1 (fibronectin leucine rich transmembrane protein 1)
- TMEM52B (transmembrane protein 52B)
- PIK3CB (phosphatidylinositol-4,5-bisphosphate 3-kinase catalytic subunit beta)
- HAVCR2 (hepatitis A virus cellular receptor 2)
- TGFBR2 (transforming growth factor beta receptor 2)
